Organism: Homo sapiens
Source: Orphanet rare diseases and associated genes

Associated genes (5):
- POU1F1 (POU class 1 homeobox 1): disease-causing germline mutation(s), PMID:20537182 PMID:22851492
- LHX3 (LIM homeobox 3): disease-causing germline mutation(s), PMID:20537182 PMID:22851492
- HESX1 (HESX homeobox 1): disease-causing germline mutation(s), PMID:20537182 PMID:22851492
- PROP1 (PROP paired-like homeobox 1): disease-causing germline mutation(s), PMID:20537182 PMID:22851492
- LHX4 (LIM homeobox 4): disease-causing germline mutation(s), PMID:20537182 PMID:22851492

Disease: Hypothyroidism due to deficient transcription factors involved in pituitary development or function
Hypothyroidism due to mutations in transcription factors involved in pituitary development or function is a type of central congenital hypothyroidism, a permanent thyroid deficiency that is present from birth, characterized by low levels of thyroid hormones caused by disorders in the development or function of the pituitary.
Identifier: ORPHA:226307
Parent terms: is a Central congenital hypothyroidism
